Gene list: Human alphaherpesvirus 1 envelope glycoprotein D (gene: US6)
Species: Homo sapiens
Database: Enrichr library Virus-Host PPI P-HIPSTer 2020
Set type: human proteins that interact, or are predicted to interact, with a virus or viral protein
Resource: http://phipster.org/

Genes (60):
- VCAM1 (vascular cell adhesion molecule 1)
- NPM1 (nucleophosmin 1)
- TTN (titin)
- BCAN (brevican)
- NECTIN1 (nectin cell adhesion molecule 1)
- LILRB2 (leukocyte immunoglobulin like receptor B2)
- SLAMF6 (SLAM family member 6)
- FN1 (fibronectin 1)
- ATM (ATM serine/threonine kinase)
- CD48 (CD48 molecule)
- HEPACAM (hepatic and glial cell adhesion molecule)
- VSTM2B (V-set and transmembrane domain containing 2B)
- TRGV3 (T cell receptor gamma variable 3)
- VPREB3 (V-set pre-B cell surrogate light chain 3)
- NECTIN4 (nectin cell adhesion molecule 4)
- AP2A1 (adaptor related protein complex 2 subunit alpha 1)
- CD4 (CD4 molecule)
- JAM2 (junctional adhesion molecule 2)
- BTNL8 (butyrophilin like 8)
- YWHAZ (tyrosine 3-monooxygenase/tryptophan 5-monooxygenase activation protein zeta)
- UBC (ubiquitin C)
- NGFR (nerve growth factor receptor)
- NECTIN3 (nectin cell adhesion molecule 3)
- SCN2B (sodium voltage-gated channel beta subunit 2)
- GRB2 (growth factor receptor bound protein 2)
- CADM3 (cell adhesion molecule 3)
- SRC (SRC proto-oncogene, non-receptor tyrosine kinase)
- ERMAP (erythroblast membrane associated protein (Scianna blood group))
- CD8A (CD8 subunit alpha)
- EGFR (epidermal growth factor receptor)
- HAPLN4 (hyaluronan and proteoglycan link protein 4)
- VTCN1 (V-set domain containing T cell activation inhibitor 1)
- CEACAM16 (CEA cell adhesion molecule 16, tectorial membrane component)
- VSIG4 (V-set and immunoglobulin domain containing 4)
- BTNL9 (butyrophilin like 9)
- ITGA4 (integrin subunit alpha 4)
- MXRA8 (matrix remodeling associated 8)
- YWHAH (tyrosine 3-monooxygenase/tryptophan 5-monooxygenase activation protein eta)
- TIGIT (T cell immunoreceptor with Ig and ITIM domains)
- SIRPB2 (signal regulatory protein beta 2)
- TNFRSF1A (TNF receptor superfamily member 1A)
- LILRB1 (leukocyte immunoglobulin like receptor B1)
- TNFRSF14 (TNF receptor superfamily member 14)
- YWHAQ (tyrosine 3-monooxygenase/tryptophan 5-monooxygenase activation protein theta)
- ARRB2 (arrestin beta 2)
- EPHA7 (EPH receptor A7)
- STAT3 (signal transducer and activator of transcription 3)
- CD101 (CD101 molecule)
- CTNNB1 (catenin beta 1)
- BTNL10P (butyrophilin like 10, pseudogene)
- CXADR (CXADR cell adhesion molecule)
- YWHAE (tyrosine 3-monooxygenase/tryptophan 5-monooxygenase activation protein epsilon)
- STAT1 (signal transducer and activator of transcription 1)
- TNFRSF10D (TNF receptor superfamily member 10d)
- SIRPA (signal regulatory protein alpha)
- YWHAG (tyrosine 3-monooxygenase/tryptophan 5-monooxygenase activation protein gamma)
- EZR (ezrin)
- SFN (stratifin)
- EDAR (ectodysplasin A receptor)
- YWHAB (tyrosine 3-monooxygenase/tryptophan 5-monooxygenase activation protein beta)
